microRNA set: stereocilium (GO:0032420)
Species: Rattus norvegicus
Database: miEAA, GO Annotations indirect mature

microRNAs (3):
- rno-miR-138-5p
- rno-miR-139-5p
- rno-miR-10b-5p
